Compound: LSP4-2022
Species: Homo sapiens
Database: Probes & Drugs

Targets (4):
- GRM4 (glutamate metabotropic receptor 4): agonist; biochemical pActivity 6.96; cellular pActivity 6.96
- GRM7 (glutamate metabotropic receptor 7): agonist; biochemical pActivity 4.94; cellular pActivity 4.82
- GRM8 (glutamate metabotropic receptor 8): cellular pActivity 4.54
- GRM6 (glutamate metabotropic receptor 6): agonist; biochemical pActivity 5.36; cellular pActivity 5.38
